D-Erythro-dihydrosphingosine
Homo sapiens, Probes & Drugs

Targets (13):
- SKA: biochemical pActivity 5.66
- CETP (cholesteryl ester transfer protein): biochemical pActivity 4.89
- CYP3A4 (cytochrome P450 family 3 subfamily A member 4): biochemical pActivity 4.5
- CYP2D6 (cytochrome P450 family 2 subfamily D member 6 (gene/pseudogene)): biochemical pActivity 5.1
- LEF: biochemical pActivity 4.9
- HTT (huntingtin): biochemical pActivity 4.6
- KDM4E (lysine demethylase 4E): biochemical pActivity 4.4
- CYP1A2 (cytochrome P450 family 1 subfamily A member 2): biochemical pActivity 4.6
- FFP: biochemical pActivity 4.35
- UBE2N (ubiquitin conjugating enzyme E2 N): biochemical pActivity 4.84
- TP53 (tumor protein p53): biochemical pActivity 4.5
- TRPM3 (transient receptor potential cation channel subfamily M member 3): agonist; biochemical pActivity 4.7
- MAPT (microtubule associated protein tau): biochemical pActivity 4.4
